Organism: Xenopus tropicalis
Source: Gene Ontology annotations
Aspect: biological process
Evidence codes: IEA electronic annotation

Genes annotated directly (1):
- ids (iduronate 2-sulfatase): acts upstream of or within, IEA

Further genes annotated to more specific terms (112):
- ada (adenosine deaminase)
- ada.2 (adenosine deaminase, gene 2)
- ada2 (adenosine deaminase 2)
- aldoa (aldolase, fructose-bisphosphate A)
- aldob (aldolase, fructose-bisphosphate B)
- aldoc (aldolase, fructose-bisphosphate C)
- amdhd2 (amidohydrolase domain containing 2)
- aoah (acyloxyacyl hydrolase)
- bpgm (bisphosphoglycerate mutase)
- cda (cytidine deaminase)
- cemip2 (cell migration inducing hyaluronidase 2)
- chia (chitinase acidic)
- chit1 (chitinase 1 (chitotriosidase))
- ctbs (chitobiase)
- dctpp1 (dCTP pyrophosphatase 1)
- dera (deoxyribose-phosphate aldolase (putative))
- dut (deoxyuridine triphosphatase)
- edem2 (ER degradation enhancer, mannosidase alpha-like 2)
- edem3 (ER degradation enhancer, mannosidase alpha-like 3)
- eno1 (enolase 1)
- eno3 (enolase 3 (beta, muscle))
- eno4 (enolase 4)
- entpd4 (ectonucleoside triphosphate diphosphohydrolase 4)
- entpd7 (ectonucleoside triphosphate diphosphohydrolase 7)
- fbxo2 (F-box protein 2)
- fbxo27 (F-box protein 27)
- fbxo44 (F-box protein 44)
- fuca1 (alpha-L-fucosidase 1)
- fuca2 (alpha-L-fucosidase 2)
- galc (galactosylceramidase)
- gapdh (glyceraldehyde-3-phosphate dehydrogenase)
- gba1 (glucosylceramidase beta 1)
- gba2 (glucosidase, beta (bile acid) 2)
- gck (glucokinase (hexokinase 4))
- gla (galactosidase alpha)
- glb1l (galactosidase beta 1 like)
- gm2a (GM2 ganglioside activator)
- gnpda1 (glucosamine-6-phosphate deaminase 1)
- gnpda2 (glucosamine-6-phosphate deaminase 2)
- gns (glucosamine (N-acetyl)-6-sulfatase)
- gpd1 (glycerol-3-phosphate dehydrogenase 1)
- gpd1l (glycerol-3-phosphate dehydrogenase 1 like)
- gpi (glucose-6-phosphate isomerase)
- gusb (glucuronidase beta)
- hexb (hexosaminidase B (beta polypeptide))
- hint1 (histidine triad nucleotide binding protein 1)
- hk1 (hexokinase 1)
- hk3 (hexokinase 3)
- hkdc1 (hexokinase domain containing 1)
- hkdc1l (hexokinase domain containing 1 like)
- hyal1 (hyaluronidase 1)
- hyal2 (hyaluronidase 2)
- hyal4 (hyaluronidase 4)
- itpa (inosine triphosphatase)
- LOC100485630 (lysozyme g)
- LOC100492955 (hexokinase-2)
- LOC100493823
- LOC100494478 (di-N-acetylchitobiase)
- LOC101730829 (deoxynucleoside triphosphate triphosphohydrolase SAMHD1-like)
- LOC101732858 (glycerol-3-phosphate dehydrogenase [NAD(+)], cytoplasmic)
- LOC108644461 (ganglioside GM2 activator)
- LOC116407927 (deoxynucleoside triphosphate triphosphohydrolase SAMHD1-like)
- LOC116409696 (ganglioside GM2 activator-like)
- lyg2 (lysozyme G-like 2)
- manba (mannosidase, beta A, lysosomal)
- mapda (N6-Methyl-AMP deaminase)
- naga (N-acetylgalactosaminidase, alpha-)
- nccrp1 (non-specific cytotoxic cell receptor protein 1 homolog)
- neu1 (neuraminidase 1 (lysosomal sialidase))
- neu3 (sialidase 3 (membrane sialidase) gene 1)
- neu3.2 (neuraminidase 3 (membrane sialidase) gene 2)
- neu3.3 (neuraminidase 3 (membrane sialidase) gene 3)
- neu4 (neuraminidase 4 (sialidase))
- ngly1 (N-glycanase 1)
- npl (N-acetylneuraminate pyruvate lyase (dihydrodipicolinate synthase))
- nt5c2 (5'-nucleotidase, cytosolic II)
- nt5dc4 (5'-nucleotidase domain containing 4)
- nt5e (5'-nucleotidase, ecto (CD73))
- nt5m (5',3'-nucleotidase, mitochondrial)
- nudt15 (nudix hydrolase 15)
- nudt4 (nudix hydrolase 4)
- pde2a (phosphodiesterase 2A)
- pde4a (phosphodiesterase 4A)
- pde4b (phosphodiesterase 4B)
- pde4c (phosphodiesterase 4C)
- pde4d (phosphodiesterase 4D)
- pde8a (phosphodiesterase 8A)
- pde8b (phosphodiesterase 8B)
- pde9a (phosphodiesterase 9A)
- pde9al (phosphodiesterase 9A like)
- pfkm (phosphofructokinase, muscle)
- pfkp (phosphofructokinase, platelet)
- pgam1 (phosphoglycerate mutase 1)
- pgam2 (phosphoglycerate mutase 2)
- pgk1 (phosphoglycerate kinase 1)
- pglyrp1 (peptidoglycan recognition protein 1)
- pglyrp1l (pglyrp1 protein like gene 1)
- pglyrp2 (peptidoglycan recognition protein 2)
- pklr (pyruvate kinase L/R)
- pkm (pyruvate kinase M1/2)
- pnp (purine nucleoside phosphorylase)
- renbp (renin binding protein)
- samhd1 (SAM domain and HD domain 1)
- sgsh (N-sulfoglucosamine sulfohydrolase)
- spam1 (sperm adhesion molecule 1 (PH-20 hyaluronidase, zona pellucida binding))
- sulf1 (sulfatase 1)
- sulf2 (sulfatase 2)
- tpi1 (triosephosphate isomerase 1)
- ugcg (UDP-glucose ceramide glucosyltransferase)
- upp1 (uridine phosphorylase 1)
- upp2 (uridine phosphorylase 2)
- XB5763442 (provisional ortholog of chitinase acidic)

GO term: carbohydrate derivative catabolic process
The chemical reactions and pathways resulting in the breakdown of carbohydrate derivative.
Identifier: GO:1901136
Synonyms: carbohydrate derivative breakdown; carbohydrate derivative catabolism; carbohydrate derivative degradation
Parent terms: is a catabolic process; is a carbohydrate derivative metabolic process
Child terms with annotated genes: aminoglycan catabolic process (17); glycoprotein catabolic process (14); lipopolysaccharide catabolic process (1); ribonucleotide catabolic process (40); glycolipid catabolic process (16); glycerol-3-phosphate catabolic process (3); amino sugar catabolic process (10); deoxyribose phosphate catabolic process (9); glycosyl compound catabolic process (13)
